Organism: Caenorhabditis elegans
Source: WormBase anatomy annotations

Genes expressed here (2):
- hcp-3 (Histone H3-like centromeric protein hcp-3): uncertain, WBPaper00005281
- eor-1 (C2H2-type domain-containing protein;Zinc finger protein): WBPaper00040986

Structure: Cppapp
embryonic cell
Identifier: WBbt:0006614
Parent terms: is a embryonic cell
